Organism: Homo sapiens
Source: miEAA, miRTarBase mature

microRNAs (40):
- hsa-miR-4786-5p
- hsa-miR-1343-5p
- hsa-miR-92a-3p
- hsa-miR-5011-3p
- hsa-miR-6127
- hsa-miR-320a-3p
- hsa-miR-6849-3p
- hsa-miR-16-5p
- hsa-miR-615-3p
- hsa-miR-6515-5p
- hsa-miR-1249-5p
- hsa-miR-6076
- hsa-miR-6799-5p
- hsa-miR-6130
- hsa-miR-6883-5p
- hsa-miR-3175
- hsa-miR-6797-5p
- hsa-miR-744-5p
- hsa-miR-6797-3p
- hsa-miR-6785-5p
- hsa-miR-6848-5p
- hsa-miR-6805-5p
- hsa-miR-766-5p
- hsa-miR-4728-5p
- hsa-miR-34a-5p
- hsa-miR-6807-5p
- hsa-miR-6129
- hsa-miR-939-5p
- hsa-miR-6133
- hsa-miR-194-3p
- hsa-miR-3150a-3p
- hsa-miR-149-3p
- hsa-miR-6825-5p
- hsa-miR-6846-5p
- hsa-miR-7847-3p
- hsa-miR-1233-5p
- hsa-miR-6778-5p
- hsa-miR-4666b
- hsa-miR-4510
- hsa-miR-6763-5p

microRNA set: PRR12
